# phospholipase binding

Organism: Rattus norvegicus
Source: Gene Ontology annotations
Aspect: molecular function
Evidence codes: IBA biological aspect of ancestor; IDA direct assay; IEA electronic annotation; IPI physical interaction; ISO sequence orthology; ISS sequence or structural similarity

Binding to a phospholipase.

Genes annotated directly (12):
- Kat5 (lysine acetyltransferase 5): enables, IPI with Pla2g4a PMID:11416127
- Pla2r1 (phospholipase A2 receptor 1): enables, ISS; IEA; ISO
- Ptpn11 (protein tyrosine phosphatase, non-receptor type 11): enables, IDA PMID:16814162
- Tgm2 (transglutaminase 2): enables, IPI with Plcd1 PMID:16709602
- Stxbp1 (syntaxin binding protein 1): enables, IDA PMID:14744865
- Met (MET proto-oncogene, receptor tyrosine kinase): enables, IPI with Plcg1 PMID:7499789
- Apoc2 (apolipoprotein C2): enables, IBA; ISO
- Snap91 (synaptosome associated protein 91): enables, IPI with RGD:70829 PMID:9188501
- Snca (synuclein alpha): enables, IPI with RGD:70829 PMID:11821392
- Nefl (neurofilament light chain): enables, IPI with Plcg1 PMID:16819285
- Camk2b (calcium/calmodulin-dependent protein kinase II beta): enables, IPI with Pla2g6 PMID:15576376
- Dlc1 (DLC1 Rho GTPase activating protein): enables, IPI with Plcd1 PMID:18157946

Genes annotated directly: enables, IEA; ISO (6):
Prkn, Btk, Was, Srsf3, Bank1, Fyn

Genes annotated directly: enables, ISO (9):
Sele Arhgap6 Pdpk1 Syk Dgkq Blnk Lmnb1 Lck Src

Identifier: GO:0043274
Parent terms: is a enzyme binding
